mandibuloacral dysplasia with type B lipodystrophy
Homo sapiens, GenCC gene-disease validity submissions

Identifier: MONDO:0012074

Genes (1):
- ZMPSTE24 (zinc metallopeptidase STE24): moderate (autosomal recessive, Ambry Genetics); definitive (autosomal recessive, ClinGen) PMID:11923874 PMID:12913070; strong (autosomal recessive, Genomics England PanelApp); strong (autosomal recessive, Labcorp Genetics (formerly Invitae)) PMID:16297189 PMID:18435794; 2 more
